Organism: Saccharomyces cerevisiae S288C
Source: Saccharomyces Genome Database phenotype annotations

Genes whose perturbation gives this phenotype (1):
- ELO1 (fatty acid elongase ELO1): null, classical genetics, α-factor (20μg/ml), null mutant lacks detectable IPC-D in the null mutant (bar1 mutant background) in the presence of ph PMID:28745545

Phenotype: chemical compound accumulation: absent (Ins-1-P-Cer-D)
Parent terms: is a chemical compound accumulation: absent
